# GO0060972 left right pattern formation

Organism: Homo sapiens
Source: miEAA, miRWalk GO mature

microRNAs (5):
hsa-miR-124-3p, hsa-miR-204-5p, hsa-miR-153-3p, hsa-miR-335-5p, hsa-miR-26b-5p
